# intermembrane sphingolipid transfer

Organism: Macaca mulatta
Source: Gene Ontology annotations
Aspect: biological process
Evidence codes: IEA electronic annotation

The transport of sphingolipids between membranes in which a sphingolipid molecule is transported through an aqueous phase from the outer leaflet of a donor membrane to the outer leaflet of an acceptor membrane. This process does not require metabolic energy and can be either spontaneous or mediated by lipid transfer proteins (LTPs).

Genes annotated directly (1):
- CERT1 (ceramide transporter 1): involved in, IEA

Identifier: GO:0120012
Parent terms: is a nitrogen compound transport; is a intermembrane lipid transfer
